Organism: Homo sapiens
Source: Harmonizome dataset GeneRIF Biological Term Annotations
Set type: biological term
Association: gene-biological term associations from literature-supported statements describing functions of genes
Measurement: association by literature curation

Genes (26):
AQP4, C3, C4A, CRP, CXCL10, CXCL9, ENO1, F5, FCRL3, GSTT1, HADHAP1, HLA-C, HLA-DQA1, HLA-DRB1, IFIH1, IL1B, IL21, IL21R, IL23R, ITGAL, NFKBIL1, PTPN22, TGM2, TNFRSF8, TNIP1,
VCAM1

Set: antibodypositive
